Gene list: involuntary
Species: Homo sapiens
Database: Harmonizome dataset GeneRIF Biological Term Annotations
Set type: biological term
Association: gene-biological term associations from literature-supported statements describing functions of genes
Measurement: association by literature curation

Genes (10):
- BDNF (brain derived neurotrophic factor)
- DRD3 (dopamine receptor D3)
- GNAO1 (G protein subunit alpha o1)
- GSTP1 (glutathione S-transferase pi 1)
- HTT (huntingtin)
- IL1B (interleukin 1 beta)
- ITPR1 (inositol 1,4,5-trisphosphate receptor type 1)
- SLC6A3 (solute carrier family 6 member 3)
- TNF (tumor necrosis factor)
- TPI1 (triosephosphate isomerase 1)
